# lysine degradation II (pipecolate pathway)

Organism: Homo sapiens
Source: HumanCyc, ConsensusPathDB

Genes (6):
AADAT DHTKD1 CRYM PYCR1 ALDH7A1 PIPOX
